Carcinoma, Cribriform
Homo sapiens, Harmonizome dataset DisGeNET Gene-Disease Associations

Link: https://www.disgenet.org/browser/0/1/0/C0205643
Set type: disease
Association: gene-disease associations curated from genetic association studies
Measurement: genetic association by data aggregation from genome-wide association and other genetic association studies

Genes (117):
EGFR, CKB, GAGE1, SPP1, NOS3, CYP2E1, OGG1, MKI67, ABL1, MET, EFEMP1, GKN1, ROBO1, RASSF1, CDKN1C, CYP19A1, ALOX12B, HRH4, GMPR2, EGF, APC, TYRP1, KRT8, KRT20, ESR2,
FGF9, PTGS2, PIK3CA, NCOA3, TNFRSF10A, BIRC5, EEF2, SOD2, ESR1, CA1, HSPA8, KCNQ1, STAT5A, CCN2, TCF7L2, CASP8, DNMT1, PPARG, NR1I2, PLAU, BCL2, ERBB2, VEGFA, PLCE1, DDR1,
SYCP1, GAST, ID3, GATA3, TNF, MYC, CDKN2A, RARB, MTOR, TP63, HSPD1, RUNX3, KRAS, PTEN, CXCL8, STAT3, NFKB1, MPP1, TPM3, ACE, STK11, PTGER1, ALOX5, CTNNB1, HOXA10,
CYP26A1, UGT2B17, DAPK1, APOE, APOA1, TGFB1, MMP14, GPX3, KMT2C, SELENBP1, SMARCC1, IL1B, ARID1A, CA2, PRL, PTPN11, KMT2A, AZGP1, CEACAM1, PGR, VTI1A, PRKD1, SERPINA1, PCNA, IFNA1,
GHRL, CYP2A6, FAT4, CCND1, RAMP2, TP53, ENO1, PGAM1, PYCARD, MUC2, CYP7B1, PAWR, KDR, NPPA, GRB7, MSLN, PHB1
